abnormal otic capsule morphology
Mus musculus, Mouse Genome Informatics, Mammalian Phenotype annotations of single-gene genotypes

any structural anomaly of the cartilage or bony capsule surrounding the inner ear mechanism

Identifier: MP:0000039
Synonyms: abnormal auditory capsule morphology; abnormal periotic capsule morphology
Parent terms: is a abnormal inner ear morphology
Child terms with annotated genes: small otic capsule (8); abnormal otic capsule development (1)

Genes whose perturbation gives this phenotype (15):
- Chd7 (chromodomain helicase DNA binding protein 7): Chd7<Gt(S20-7E1)Sor>/Chd7<+> PMID:21875659
- Dlx5 (distal-less homeobox 5): Dlx5<tm1Levi>/Dlx5<tm1Levi> PMID:10433909
- Dusp6 (dual specificity phosphatase 6): Dusp6<tm1Sms>/Dusp6<tm1Sms> PMID:17164422; Dusp6<tm1Sms>/Dusp6<+> PMID:17164422
- Fgfr2 (fibroblast growth factor receptor 2): Fgfr2<tm1.1Dsn>/Fgfr2<tm1.1Dsn> PMID:10934262
- Fign (fidgetin): Fign<fi>/Fign<fi>
- Gas1 (growth arrest specific 1): Gas1<tm1Fan>/Gas1<tm1Fan> PMID:17525797
- Gli3 (GLI-Kruppel family member GLI3): Gli3<Xt>/Gli3<Xt> PMID:6049666
- Hoxa1 (homeobox A1): Hoxa1<tm1Ipc>/Hoxa1<tm1Ipc> PMID:1680563
- Hoxa2 (homeobox A2): Hoxa2<tm1Ipc>/Hoxa2<tm1Ipc> PMID:7903601; Hoxa2<tm1Grid>/Hoxa2<tm1Grid> PMID:15861402
- Igf1 (insulin-like growth factor 1): Igf1<tm1Arge>/Igf1<tm1Arge> PMID:11567053
- Memo1 (mediator of cell motility 1): Memo1<m1Will>/Memo1<m1Will> PMID:26746790
- Phex (phosphate regulating endopeptidase homolog, X-linked): Phex<Hyp-Duk>/Y PMID:18289812
- sy (shaker-with-syndactylism deletion region): sy/sy PMID:14061956
- Tbx1 (T-box 1): Tbx1<tm1Pa>/Tbx1<tm1Pa> PMID:15652707
- Tnfrsf11b (tumor necrosis factor receptor superfamily, member 11b (osteoprotegerin)): Tnfrsf11b<tm1Khs>/Tnfrsf11b<tm1Khs> PMID:16467704

Further genes annotated to more specific terms (7):
- Mafb (MAF bZIP transcription factor B)
- Prrx1 (paired related homeobox 1)
- Six1 (sine oculis-related homeobox 1)
- Gbx2 (gastrulation brain homeobox 2)
- Osbpl2 (oxysterol binding protein-like 2)
- Chrd (chordin)
- Fgf10 (fibroblast growth factor 10)
